PD121206
Homo sapiens, Probes & Drugs

Targets (6):
- ADRA2C (adrenoceptor alpha 2C): biochemical pActivity 6.9
- ADRA2A (adrenoceptor alpha 2A): biochemical pActivity 8.1
- ADRA1A (adrenoceptor alpha 1A): biochemical pActivity 5.75
- ADRA1B (adrenoceptor alpha 1B): biochemical pActivity 5.7
- ADRA2B (adrenoceptor alpha 2B): biochemical pActivity 6.9
- ADRA1D (adrenoceptor alpha 1D): biochemical pActivity 5.7
